Organism: Mus musculus
Source: Mouse Genome Informatics, Mammalian Phenotype annotations of single-gene genotypes
Further genes annotated only to more specific terms: 806

Genes whose perturbation gives this phenotype (11):
- Abhd5 (abhydrolase domain containing 5): Abhd5<tm1.1Rze>/Abhd5<tm1.1Rze> PMID:20023287
- Cebpa (CCAAT/enhancer binding protein alpha): Cebpa<tm8.1Nerl>/Cebpa<tm8.1Nerl> PMID:18394553; Cebpa<tm2Nerl>/Cebpa<tm2Nerl> PMID:11672531; Cebpa<tm4Nerl>/Cebpa<tm4Nerl> PMID:11672531
- Crebbp (CREB binding protein): Crebbp<tm1Dli>/Crebbp<+> PMID:22198154
- E2f4 (E2F transcription factor 4): E2f4<tm1Jrn>/E2f4<tm1Jrn> PMID:10983977
- Lbr (lamin B receptor): Lbr<ic-J>/Lbr<+> PMID:12490533; Lbr<Gt(XE569)Byg>/Lbr<Gt(XE569)Byg> PMID:18621876
- Lyst (lysosomal trafficking regulator): Lyst<bg-J>/Lyst<bg-J> PMID:8806787
- Nfkbia (nuclear factor of kappa light polypeptide gene enhancer in B cells inhibitor, alpha): Nfkbia<tm1.1Kbp>/Nfkbia<tm1.1Kbp> PMID:15845452
- Ptpn6 (protein tyrosine phosphatase, non-receptor type 6): Ptpn6<me>/Ptpn6<me> PMID:1184950
- Rigi (RNA sensor RIG-I): Rigi<tm1Zgwg>/Rigi<tm1Zgwg> PMID:18650396
- Spi1 (Spi-1 proto-oncogene): Spi1<tm1Sing>/Spi1<tm1Sing> PMID:8079170
- Sstr4 (somatostatin receptor 4): Sstr4<tm1Szo>/Sstr4<tm1Szo> PMID:19622729

Phenotype: abnormal granulocyte morphology
any structural anomaly of leukocytes that have abundant granules in the cytoplasm, including basophils, neutrophils, and eosinophils
Identifier: MP:0002441
Parent terms: is a abnormal myeloid leukocyte morphology; is a abnormal blood cell morphology
Child terms with annotated genes: abnormal mast cell morphology (44); abnormal basophil morphology (127); abnormal eosinophil morphology (240); abnormal neutrophil morphology (508); abnormal granulocyte differentiation (36); abnormal granulocyte number (786)
